# primary ciliary dyskinesia 22

Organism: Homo sapiens
Source: Rat Genome Database disease ontology annotations
Evidence codes: IAGP association of genotype and phenotype; ISS sequence or structural similarity

A primary ciliary dyskinesia that is characterized by autosomal recessive inheritance with outer and inner dynein arm defect, recurrent respiratory infections, persistent rhinosinusitis, otitis media, chronic cough, variable presence of situs abnormalities, and has material basis in homozygous or compound heterozygous mutation in the ZMYND10 gene on chromosome 3p21.

Genes annotated directly (2):
- DNAH11 (dynein axonemal heavy chain 11): IAGP from ClinVar PMID:25741868
- ZMYND10 (zinc finger MYND-type containing 10): IAGP from ClinVar; IAGP from OMIM; IAGP from ClinVar PMID:23891469; 4 more

Identifier: DOID:0110597
Synonyms: CILD22; primary ciliary dyskinesia 22, with or without situs inversus; ZMYND10-RELATED CONDITION
Parent terms: is a primary ciliary dyskinesia
